Organism: Homo sapiens
Source: miEAA, miRBase Seed family mature

microRNAs (2):
- hsa-miR-3942-5p
- hsa-miR-4703-5p

microRNA set: AGCAAUA
